Organism: Homo sapiens
Source: Rat Genome Database disease ontology annotations
Evidence codes: IAGP association of genotype and phenotype

Genes annotated directly (1):
- LETM1 (leucine zipper and EF-hand containing transmembrane protein 1): IAGP from ClinVar; IAGP from OMIM; IAGP from ClinVar PMID:25741868; 1 more

Disease: NEURODEGENERATION, CHILDHOOD-ONSET, WITH MULTISYSTEM INVOLVEMENT DUE TO MITOCHONDRIAL DYSFUNCTION
This disease is an autosomal recessive syndromic disorder characterized primarily by neurologic deficits. Patients show global developmental delay and variably impaired intellectual development with speech delay apparent from infancy. Affected individuals have hypotonia, poor feeding, poor overall growth, and respiratory distress early in life. The disorder is progressive and has features suggestive of a mitochondrial disorder: cataracts, cardiomyopathy, diabetes mellitus, combined oxidative phosphorylation deficiency, and increased lactate.
Identifier: DOID:9007987
Synonyms: CONDMIM; LETM1-RELATED CONDITION
Parent terms: is a neurodegenerative disease; is a Multiple Abnormalities
